Set: anion channel activity (GO:0005253)
Species: Caenorhabditis elegans
Database: WormEnrichr library GO Molecular Function 2018
Set type: genes annotated to a Gene Ontology molecular function

Genes (74):
lgc-55, mod-1, lgc-37, acc-3, ooc-3, best-10, best-26, best-17, best-18, best-15, lgc-58, sulp-8, lgc-44, avr-14, lgc-45, acc-2, best-23, lgc-40, best-2, best-8, lgc-42, lgc-46, lgc-49, lgc-32, best-3,
lgc-54, exl-1, lgc-57, sulp-1, glc-4, glc-2, best-25, lgc-41, glc-1, lgc-50, best-12, gphr-2, best-20, sulp-5, lgc-39, sulp-2, best-21, avr-15, best-4, C09B9.85, sulp-3, best-16, best-5, sulp-7, lgc-52,
sulp-6, lgc-48, best-11, lgc-53, best-19, dat-1, best-24, best-6, lgc-43, best-22, acc-1, lgc-56, lgc-47, exc-4, best-14, lgc-51, sulp-4, glc-3, best-13, best-7, acc-4, best-9, gphr-1, best-1
